Cell type: Smooth muscle cell, Coronary artery
Species: Homo sapiens
Database: CellMarker 2.0
Cell Ontology: CL:0000192
Papers: CARMN Is an Evolutionarily Conserved Smooth Muscle Cell-Specific LncRNA That Maintains Contractile Phenotype by Binding Myocardin. Circulation 2021 (PMID 34694145)
Tissue: Coronary artery
Condition: normal

Marker genes (4):
- ACTA2 (actin alpha 2, smooth muscle): experiment (PMID 34694145)
- MYH11 (myosin heavy chain 11): experiment (PMID 34694145)
- TAGLN (transgelin): experiment (PMID 34694145)
- CNN1 (calponin 1): experiment (PMID 34694145)
